intraciliary anterograde transport
Mus musculus, Gene Ontology annotations

The directed movement of large protein complexes along microtubules from the cell body toward the tip of a cilium (also called flagellum), mediated by motor proteins.

Identifier: GO:0035720
Synonyms: intraflagellar anterograde transport
Parent terms: is a intraciliary transport
Aspect: biological process
Evidence codes: IBA biological aspect of ancestor; IC inferred by curator; IDA direct assay; IEA electronic annotation; IMP mutant phenotype; ISO sequence orthology; NAS non-traceable author statement

Genes annotated directly (23):
- Cilk1 (ciliogenesis associated kinase 1): involved in, IMP PMID:25243405
- Ift122 (intraflagellar transport 122): involved in, IMP (has input Tulp3; part of negative regulation of smoothened signaling pathway) PMID:21209331; IEA; ISO
- Ift140 (intraflagellar transport 140): involved in, IEA; ISO
- Ift172 (intraflagellar transport 172): involved in, NAS PMID:26980730
- Ift20 (intraflagellar transport 20): involved in, NAS PMID:26980730
- Ift22 (intraflagellar transport 22): involved in, NAS PMID:26980730
- Ift25 (intraflagellar transport 25): involved in, NAS PMID:26980730
- Ift27 (intraflagellar transport 27): involved in, NAS PMID:26980730
- Ift38 (intraflagellar transport 38): involved in, NAS PMID:26980730
- Ift46 (intraflagellar transport 46): involved in, NAS PMID:26980730
- Ift52 (intraflagellar transport 52): involved in, NAS PMID:26980730; IEA; ISO
- Ift54 (intraflagellar transport 54): involved in, NAS PMID:26980730
- Ift56 (intraflagellar transport 56): acts upstream of or within, IC PMID:19253336 | involved in, NAS PMID:26980730; IBA
- Ift57 (intraflagellar transport 57): involved in, NAS PMID:26980730
- Ift70a1 (intraflagellar transport 70A1): acts upstream of or within, IC PMID:19253336
- Ift70b (intraflagellar transport 70B): involved in, NAS PMID:26980730
- Ift74 (intraflagellar transport 74): involved in, NAS PMID:26980730
- Ift80 (intraflagellar transport 80): involved in, NAS PMID:26980730
- Ift81 (intraflagellar transport 81): involved in, NAS PMID:26980730
- Ift88 (intraflagellar transport 88): involved in, NAS PMID:26980730
- Tulp3 (TUB like protein 3): involved in, IDA PMID:34346313; IEA; ISO
- Wdr19 (WD repeat domain 19): involved in, IEA; ISO
- Wdr35 (WD repeat domain 35): involved in, IEA; ISO

Complexes and other annotated entities (1):
- Intraflagellar transport complex B: involved in, NAS PMID:26980730
